Organism: Bos taurus
Source: Gene Ontology annotations
Aspect: cellular component
Evidence codes: IBA biological aspect of ancestor; IEA electronic annotation; ISS sequence or structural similarity

Genes annotated directly (5):
- AKAP6 (A-kinase anchoring protein 6): is active in, IBA | located in, IEA
- SPATA46 (spermatogenesis associated 46): located in, IEA; ISS | is active in, IBA
- TMEM18 (transmembrane protein 18): located in, IEA; ISS | is active in, IBA
- OSBPL3 (oxysterol binding protein like 3): is active in, IBA | located in, IEA
- NRM (nurim): is active in, IBA | located in, IEA

Genes annotated directly: located in, IEA; ISS (6):
- ADRA1A (adrenoceptor alpha 1A)
- LTC4S (leukotriene C4 synthase)
- LYPLA1 (lysophospholipase 1)
- PTGDS (prostaglandin D2 synthase)
- RANBP2 (RAN binding protein 2)
- TMEM147 (transmembrane protein 147)

Genes annotated directly: located in, IEA (92):
- IL15RA (interleukin 15 receptor subunit alpha)
- F1MV39
- TOR1A (torsin family 1 member A)
- BRIP1 (BRCA1 interacting helicase 1)
- LEMD2
- A0AAF6YHR7
- KLHDC2 (kelch domain containing 2)
- HAX1 (HCLS1 associated protein X-1)
- LMNB2 (lamin B2)
- MAD1L1 (mitotic arrest deficient 1 like 1)
- A0ABI0P3N8
- NUP155 (nucleoporin 155)
- NUP210 (nucleoporin 210)
- HABP4 (hyaluronan binding protein 4)
- RETSAT (retinol saturase)
- CLK1 (CDC like kinase 1)
- DUSP2 (dual specificity phosphatase 2)
- TMPO (thymopoietin)
- TNRC18 (trinucleotide repeat containing 18)
- BCL2L10 (BCL2 like 10)
- CEPT1 (choline/ethanolamine phosphotransferase 1)
- MRTFA (myocardin related transcription factor A)
- TET1 (tet methylcytosine dioxygenase 1)
- NUP50 (nucleoporin 50)
- AK9 (adenylate kinase 9)
- SDCBP (syndecan binding protein)
- ZNF383 (zinc finger protein 383)
- SHISA5 (shisa family member 5)
- NUP62 (nucleoporin 62)
- SYNE3
- LMNB1 (lamin B1)
- EGFR (epidermal growth factor receptor)
- PRICKLE1 (prickle planar cell polarity protein 1)
- DTL (denticleless E3 ubiquitin protein ligase homolog)
- NDC1 (NDC1 transmembrane nucleoporin)
- MYOF (myoferlin)
- ADRA1B (adrenoceptor alpha 1B)
- LEMD3 (LEM domain containing 3)
- BCL2 (BCL2 apoptosis regulator)
- TAF3 (TATA-box binding protein associated factor 3)
- RNF6 (ring finger protein 6)
- EBP (EBP cholestenol delta-isomerase)
- NUP35 (nucleoporin 35)
- G3MWX2
- NUP98 (nucleoporin 98 and 96 precursor)
- A0A3Q1MNZ5
- NUP210L (nucleoporin 210 like)
- G3MX00
- CASC3 (CASC3 exon junction complex subunit)
- ALOX5 (arachidonate 5-lipoxygenase)
- GTF3C3 (general transcription factor IIIC subunit 3)
- PLD6 (phospholipase D family member 6)
- NOC4L (nucleolar complex associated 4 homolog)
- NUP153 (nucleoporin 153)
- NLRP6 (NLR family pyrin domain containing 6)
- DTX2 (deltex E3 ubiquitin ligase 2)
- A0A3Q1LRT3
- DHX37 (DEAH-box helicase 37)
- RIF1 (replication timing regulatory factor 1)
- TOR1B (torsin family 1 member B)
- RTEL1 (regulator of telomere elongation helicase 1)
- SLC30A1 (solute carrier family 30 member 1)
- DISP3 (dispatched RND transporter family member 3)
- LBR (lamin B receptor)
- TBC1D20 (TBC1 domain family member 20)
- MCM3AP (minichromosome maintenance complex component 3 associated protein)
- NUP107 (nucleoporin 107)
- SUN1 (Sad1 and UNC84 domain containing 1)
- PHF20 (PHD finger protein 20)
- PLRG1 (pleiotropic regulator 1)
- SORT1 (sortilin 1)
- RBM15 (RNA binding motif protein 15)
- ZNF354C (zinc finger protein 354C)
- NUP54 (nucleoporin 54)
- TPR
- WTAP (WT1 associated protein)
- CUEDC2 (CUE domain containing 2)
- TMC8 (transmembrane channel like 8)
- KPNB1 (karyopherin subunit beta 1)
- NUP133 (nucleoporin 133)
- OSBPL6 (oxysterol binding protein like 6)
- SUN2 (Sad1 and UNC84 domain containing 2)
- FZR1 (fizzy and cell division cycle 20 related 1)
- ERBIN (erbb2 interacting protein)
- DNAJC1 (DnaJ heat shock protein family (Hsp40) member C1)
- MYO6 (myosin VI)
- PAFAH1B1 (platelet activating factor acetylhydrolase 1b regulatory subunit 1)
- KDR (kinase insert domain receptor)
- GCHFR (GTP cyclohydrolase I feedback regulator)
- NUP205 (nucleoporin 205)
- CDK6 (cyclin dependent kinase 6)
- SCRN1 (secernin 1)

Genes annotated directly: located in, ISS; IEA (20):
ALOX5AP, AMBP, CCND1, CCND2, CDK4, CLIC1, CNEP1R1, CTDNEP1, DNAJB12, DNAJB14, MACO1, NUP85, NUP93, PLCB1, PLPP6, SPAST, SUMO1, TMEM168, TMEM38A, TMEM97

Genes annotated directly: is active in, IBA (4):
- OSBPL7 (oxysterol binding protein like 7)
- TMEM201 (transmembrane protein 201)
- TOR1AIP1 (torsin 1A interacting protein 1)
- SYNE2

Genes annotated directly: located in, ISS (5):
- AQP1 (aquaporin 1)
- NUTF2
- REPIN1 (replication initiator 1)
- SEPHS1 (selenophosphate synthetase 1)
- TMEM53 (transmembrane protein 53)

Further genes annotated to more specific terms (34):
DHCR7, NEMP2, TMEM43, SYNE4, ERN1, TERB2, SYNE1, SMAD1, SMAD3, CLMN, SUN3, TMEM120B, SLC22A3, UNC50, ITPRIP, SPAG4, PTGS2, SLC75A1, SIRT1, CPTP, TM7SF2, ARL6IP6, SIGMAR1, TMEM120A, KASH5,
RNF13, NAV3, ATP1B4, NEMP1, A0AAA9S9T4, DPY19L2, TERB1, KCNH1, PSEN2

GO term: nuclear membrane
Either of the lipid bilayers that surround the nucleus and form the nuclear envelope; excludes the intermembrane space.
Identifier: GO:0031965
Parent terms: is a organelle membrane; part of nuclear envelope
Child terms with annotated genes: nuclear inner membrane (36); nuclear outer membrane (17)
